rhizomelic chondrodysplasia punctata
Homo sapiens, Rat Genome Database disease ontology annotations

A chondrodysplasia punctata that is characterized by disproportionately short stature primarily affecting the proximal parts of the extremities, a typical facial appearance including a broad nasal bridge, epicanthus, high-arched palate, dysplastic external ears, and micrognathia, congenital contractures, characteristic ocular involvement, dwarfism, and severe mental retardation with spasticity.

Identifier: DOID:2580
Synonyms: chondrodysplasia punctata, rhizomelic form; rhizomelic chondrodysplasia punctatas
Parent terms: is a autosomal recessive disease; is a chondrodysplasia punctata; is a peroxisomal disease
Child terms with annotated genes: rhizomelic chondrodysplasia punctate type 4 (1); rhizomelic chondrodysplasia punctata type 1 (1); rhizomelic chondrodysplasia punctata type 2 (1); rhizomelic chondrodysplasia punctata type 3 (1); rhizomelic chondrodysplasia punctata type 5 (1)
Evidence codes: EXP inferred from experiment; IAGP association of genotype and phenotype; IDA direct assay

Genes annotated directly (4):
- AGPS (alkylglycerone phosphate synthase): IAGP from ClinVar; IAGP from ClinVar PMID:17576681; IAGP from ClinVar PMID:25741868; 2 more
- GNPAT (glyceronephosphate O-acyltransferase): IAGP from ClinVar
- PEX5 (peroxisomal biogenesis factor 5): IAGP from ClinVar PMID:26220973
- PEX7 (peroxisomal biogenesis factor 7): EXP from CTD PMID:9090381; IAGP from ClinVar; IAGP from ClinVar PMID:10083738; 6 more

Further genes annotated to more specific terms (1):
FAR1
